Organism: Homo sapiens
Source: Harmonizome dataset GAD Gene-Disease Associations
Set type: disease
Association: gene-disease associations curated from genetic association studies
Measurement: genetic association by data aggregation from genome-wide association and other genetic association studies

Genes (40):
CYP2C9 TFPI LRP1 PROS1 PROCR ESR1 ANXA5 AQP2 APC JAK2 FGA SERPINE1 COMT PROC F5 SELP FGB CYP4V2 F2 CPB2 FGG HABP2 F11 GGCX MTHFR
AGT THBD GP6 F9 MTR F8 MTRR SERPINC1 LRPAP1 ACE CBS HIVEP1 VKORC1 ABO NOS3

Gene set: venous thrombosis
Formation of a blood clot (thrombus) inside a vein, causing the obstruction of blood flow. (Human Phenotype Ontology, HP_0004936)
